# Lymphangioleiomyomatosis

Organism: Homo sapiens
Source: Enrichr library Rare Diseases AutoRIF Gene Lists
Set type: genes associated with a disease
Resource: https://amp.pharm.mssm.edu/geneshot/

Genes (241):
ABCG2 ACE ACSS2 ACTA2 ADM ADO AGTR2 AIDA AIP AKT1 AMH ARHGAP35 ARRB1 ART1 ART3 ART4 ART5 ASL ATG5 ATM BAD BAP1 BARD1 BAX BCL2
BGN BLM BOK BRAF BRCA2 C2 C7 CA2 CASP3 CAST CCL11 CCL2 CCL21 CCL24 CCL27 CCL28 CCN2 CCR3 CD1A CD1D CD274 CD276 CD34 CD44 CD63
CD68 CD9 CDC42 CDK1 CDK2 CDKN1A CDKN1B CEACAM5 CFP CHFR CKAP4 CKAP5 COIL COMT CPE CPT1A CRTC1 CRTC2 CTNNB1 CTSK CX3CL1 CXCL1 CXCL12 CXCL5 CXCR4
CXCR6 CYP19A1 DCN DDR1 DDR2 DIABLO DICER1 DLD EBP EDNRB EGF EGFR EIF4B EIF4E EIF4EBP1 EPCAM EPO EZR FAM161B FEV FH FLCN FLG FSCN1 G6PD
GAN GAPDH GCLC GLA GLS GPI GPNMB GSS HAL HBD HES1 HIF1A HMGA2 HP ID1 IDE IGF1 IGF1R IGF2 IGFBP2 IL13 IL6 IRF7 ITCH ITGB3
JAG1 JAK1 JAK2 KIT KL KLRK1 KY LGALS3 LYN LYVE1 MAK MAL MALL MAPK1 MARCO MCM3 MEFV MEN1 MIB1 MITF MKI67 MLANA MMP1 MMP2 MMP3
MMP7 MMP9 MSC MSN MT3 MTOR MUC1 MYC MYH10 MYLK MYOD1 NKX2-1 NMB NMI NMU NODAL NOS2 NOS3 NOTCH1 PAH PARP1 PCNA PDK1 PDPN PGR
PKD1 PKD2 PKHD1 PLAAT3 PLG PLK1 PMEL POLE POMC POR PRKN PRL PROX1 PRRX1 PTEN PTGER3 PTGS2 PVR RAC1 RAD51B RAN RELA REN RHEB RHEBL1
RHO RHOA RICTOR RPS6 RPS6KB2 RPTOR S100A4 SACS SLC2A1 SLC2A2 SOX9 SPEN SRC SRD5A2 SRF SRL SRM SSB STAT1 STAT3 SVIL SYK TACC3 TAP1 TFE3
TGFB1 TLE5 TNF TP53 TSC1 TSC2 TTPA ULBP2 ULBP3 UTS2R VCAN VEGFA VEGFC VEGFD VIM VIP
